microRNA set: PHF13
Species: Homo sapiens
Database: miEAA, NPInter mature

microRNAs (42):
hsa-miR-130b-3p hsa-miR-19b-1-5p hsa-miR-524-3p hsa-miR-30a-3p hsa-miR-512-3p hsa-miR-329-3p hsa-miR-454-3p hsa-miR-342-3p hsa-miR-30b-3p hsa-miR-513a-3p hsa-miR-301b-3p hsa-miR-30c-2-3p hsa-miR-296-3p hsa-miR-562 hsa-miR-27a-3p hsa-miR-4295 hsa-miR-3176 hsa-miR-30d-3p hsa-miR-194-3p hsa-miR-139-3p hsa-miR-3179 hsa-miR-205-3p hsa-miR-301a-3p hsa-miR-520d-3p hsa-miR-30c-1-3p
hsa-miR-302d-3p hsa-miR-30e-3p hsa-miR-582-3p hsa-miR-15b-3p hsa-miR-362-5p hsa-miR-124-3p hsa-miR-1283 hsa-miR-199a-5p hsa-miR-573 hsa-miR-493-3p hsa-miR-29b-2-5p hsa-miR-302b-3p hsa-miR-3074-3p hsa-miR-199b-5p hsa-miR-466 hsa-miR-2115-3p hsa-miR-27b-3p
